Organism: Homo sapiens
Source: Probes & Drugs

Targets (4):
- ADORA2B (adenosine A2b receptor): cellular pActivity 5.39
- ADORA2A (adenosine A2a receptor): cellular pActivity 6.18
- ADORA1 (adenosine A1 receptor): cellular pActivity 5.66
- ADORA3 (adenosine A3 receptor): cellular pActivity 5.21

Compound: PD183278
